Organism: Arabidopsis thaliana
Source: Gene Ontology annotations
Aspect: biological process
Evidence codes: IEP expression pattern; IMP mutant phenotype

Genes annotated directly (8):
- AT1G26520 (Cobalamin biosynthesis CobW-like protein): involved in, IMP PMID:37965006
- AT1G15730 (Cobalamin biosynthesis CobW-like protein): involved in, IMP PMID:37965006
- AT5G33355 (Defensin-like (DEFL) family protein): acts upstream of or within, IEP PMID:37177878
- AT4G11393 (Defensin-like (DEFL) family protein): acts upstream of or within, IEP PMID:37177878
- PTAC17 (plastid transcriptionally active 17): involved in, IMP PMID:37965006
- AT3G59930 (defensin-like protein): acts upstream of or within, IEP PMID:37177878
- AT1G34047 (Defensin-like (DEFL) family protein): acts upstream of or within, IEP PMID:37177878
- AT2G36255 (Defensin-like (DEFL) family protein): acts upstream of or within, IEP PMID:37177878

GO term: response to zinc ion starvation
Any process that results in a change in state or activity of a cell or an organism (in terms of movement, secretion, enzyme production, gene expression, etc.) as a result of a starvation stimulus, deprivation of zinc ion.
Identifier: GO:0120127
Parent terms: is a response to metal ion starvation
